positive regulation of cell-cell adhesion mediated by cadherin
Bos taurus, Gene Ontology annotations

Any process that activates or increases the frequency, rate or extent of cell-cell adhesion mediated by cadherin.

Identifier: GO:2000049
Parent terms: is a positive regulation of cell-cell adhesion; is a regulation of cell-cell adhesion mediated by cadherin
Regulates: positively regulates cell-cell adhesion mediated by cadherin
Aspect: biological process
Evidence codes: IBA biological aspect of ancestor; IEA electronic annotation

Genes annotated directly (4):
- PTPRU (protein tyrosine phosphatase receptor type U): involved in, IEA
- SMAD7 (SMAD family member 7): involved in, IEA
- ADAM19 (ADAM metallopeptidase domain 19): involved in, IEA
- DENND6A (DENN domain containing 6A): involved in, IBA
